Disease: severe combined immunodeficiency
Species: Danio rerio
Database: Alliance of Genome Resources disease annotations
Description: A combined T cell and B cell immunodeficiency that is caused by a defect in infection-fighting immune cells resulting in individuals with non-functional immune systems.
Identifier: DOID:627
Synonyms: Bare Lymphocyte Syndrome; bare lymphocyte syndromes; combined T and B cell inborn immunodeficiency; familial reticuloendothelioses; Familial Reticuloendotheliosis; SCID
Parent terms: is a combined immunodeficiency; is a Infant, Newborn, Diseases; is a DNA Repair-Deficiency Disorders
Child terms with annotated genes: MHC class I deficiency (6); Omenn syndrome (6); X-linked severe combined immunodeficiency (2); coronin-1A deficiency (1); reticular dysgenesis (1); T-cell immunodeficiency, congenital alopecia, and nail dystrophy (1); severe combined immunodeficiency 105 (1); immunodeficiency 121 (1); severe combined immunodeficiency 124 (1); severe combined immunodeficiency with sensitivity to ionizing radiation (1); severe combined immunodeficiency, autosomal recessive, T cell-negative, B cell-negative, NK cell-positive (3); severe combined immunodeficiency 104 (3); immunodeficiency 22 (1); immunodeficiency 24 (2); immunodeficiency 48 (1); immunodeficiency 11A (1); immunodeficiency 15B (1); immunodeficiency 26 (1); immunodeficiency 10 (2); immunodeficiency 9 (2); immunodeficiency 49 (2); adenosine deaminase deficiency (2); MHC class II deficiency (4)
Evidence codes: IEA electronic annotation; TAS traceable author statement

Associated genes (15):
- ada (adenosine deaminase): implicated via orthology, IEA based on ADA (Hsa)
- dclre1c (DNA cross-link repair 1C, PSO2 homolog (S. cerevisiae)): implicated via orthology, IEA based on DCLRE1C (Hsa)
- il2rga (interleukin 2 receptor subunit gamma a): implicated, TAS (mdu2) PMID:35216498 | implicated via orthology, IEA based on IL2RG (Hsa)
- il2rgb (interleukin 2 receptor subunit gamma b): implicated via orthology, IEA based on IL2RG (Hsa)
- il7r (interleukin 7 receptor): implicated via orthology, IEA based on IL7R (Hsa)
- jak3 (Janus kinase 3 (a protein tyrosine kinase, leukocyte)): implicated, TAS (mdu9) PMID:36291730 | implicated via orthology, IEA based on JAK3 (Hsa)
- prkdc (protein kinase, DNA-activated, catalytic subunit): implicated, TAS (yu27) PMID:27566103
- ptprc (protein tyrosine phosphatase receptor type C): implicated via orthology, IEA based on PTPRC (Hsa)
- rag1 (recombination activating 1): implicated via orthology, IEA based on RAG1 (Hsa), Rag1 (Rno)
- rag2 (recombination activating gene 2): implicated via orthology, IEA based on RAG2 (Hsa), Rag2 (Rno)
- rfx5 (regulatory factor X, 5): implicated via orthology, IEA based on RFX5 (Hsa)
- rfxank (regulatory factor X-associated ankyrin-containing protein): implicated via orthology, IEA based on RFXANK (Hsa)
- tapbp.1 (TAP binding protein (tapasin), tandem duplicate 1): implicated via orthology, IEA based on TAPBP (Hsa)
- tapbp.2 (TAP binding protein (tapasin), tandem duplicate 2): implicated via orthology, IEA based on TAPBP (Hsa)
- zap70 (zeta chain of T cell receptor associated protein kinase 70): implicated via orthology, IEA based on ZAP70 (Hsa)

Further genes annotated to more specific terms (25):
ciita, coro1a, ak2, ikbkb, lck, tap1, psmb13a, tap2c, stim1a, tap2t, orai1a, bcl11ba, bcl11bb, ctps1a, orai1b, card11, rfxap, nhej1, psmb7, tap2a, psmb10, stim1b, foxn1, ctps1b, ada2b
